Relations of Homo sapiens LINC00636 in curated interaction databases, through Pathway Commons

LINC00636 interacts with KRT40 (BioGRID) [PMID 25416956]; KRTAP10-3 (BioGRID) [PMID 25416956]; MDFI (BioGRID) [PMID 25416956]; MTUS2 (BioGRID) [PMID 25416956].